tetrahydrofolylpolyglutamate biosynthetic process
Arabidopsis thaliana, Gene Ontology annotations

The chemical reactions and pathways resulting in the formation of tetrahydrofolylpolyglutamate, a folate derivative comprising tetrahydrofolate attached to a chain of glutamate residues.

Identifier: GO:0046901
Synonyms: tetrahydrofolate polyglutamylation; tetrahydrofolyl-[Glu](n) biosynthesis; tetrahydrofolyl-[Glu](n) biosynthetic process; tetrahydrofolylpolyglutamate anabolism; tetrahydrofolylpolyglutamate biosynthesis; tetrahydrofolylpolyglutamate formation
Parent terms: is a folic acid-containing compound biosynthetic process; is a tetrahydrofolylpolyglutamate metabolic process
Aspect: biological process
Evidence codes: IBA biological aspect of ancestor; IEA electronic annotation; IMP mutant phenotype

Genes annotated directly (4):
- GLA1 (Folylpolyglutamate synthetase family protein): involved in, IEA
- DFD (DHFS-FPGS homolog D): involved in, IBA; IEA
- DFB (DHFS-FPGS homolog B): acts upstream of or within, IMP PMID:21233333 | involved in, IBA; IEA
- DFC (DHFS-FPGS homolog C): involved in, IBA; IEA
